protein C-terminal leucine carboxyl O-methyltransferase activity
Xenopus tropicalis, Gene Ontology annotations

Catalysis of the reaction: S-adenosyl-L-methionine + [protein]-L-leucine = S-adenosyl-L-homocysteine + [protein]-L-leucine methyl ester. This modification occurs only at the oxygen atoms of the free alpha carboxyl group of a leucine residue at the C-terminus of the protein.

Identifier: GO:0018423
Synonyms: protein-leucine O-methyltransferase activity
Parent terms: is a protein C-terminal carboxyl O-methyltransferase activity; is a S-adenosylmethionine-dependent methyltransferase activity
Aspect: molecular function
Evidence codes: IBA biological aspect of ancestor; IEA electronic annotation

Genes annotated directly (1):
- lcmt1 (leucine carboxyl methyltransferase 1): enables, IEA; IBA
